microRNA set: NONHSAG053875
Species: Homo sapiens
Database: miEAA, NPInter mature

microRNAs (9):
hsa-miR-146b-5p, hsa-miR-3064-3p, hsa-miR-7153-5p, hsa-miR-185-3p, hsa-miR-9-5p, hsa-miR-299-3p, hsa-miR-4306, hsa-miR-146a-3p, hsa-miR-4644
